abnormal cranial neural crest cell morphology
Mus musculus, Mouse Genome Informatics, Mammalian Phenotype annotations of single-gene genotypes

any structural anomaly of the neural crest cells (NCCs) originating in the anterior part of the developing embryo and residing between the mid-diencephalon and the forming hindbrain; cranial NCCs migrate dorsolaterally to form the craniofacial mesenchyme that differentiates into various craniofacial cartilages and bones, cranial neurons, glia, and connective tissues of the face; these cells enter the pharyngeal pouches and arches where they give rise to thymic cells, bones of the middle ear and jaw (mandible), and the odontoblasts of the tooth primordia; like their counterparts in the trunk, cranial NCCs also contribute to the developing peripheral nervous system, along with the pigmented cell (i.e. melanocyte) lineage

Identifier: MP:0012754
Synonyms: abnormal cephalic NCC morphology; abnormal cephalic neural crest cell morphology; abnormal cranial NCC morphology; abnormal head NCC morphology; abnormal head neural crest cell morphology
Parent terms: is a abnormal neural crest cell morphology
Child terms with annotated genes: decreased cranial neural crest cell number (2); impaired cranial neural crest cell differentiation (3)

Genes whose perturbation gives this phenotype (2):
- Pdgfra (platelet derived growth factor receptor, alpha polypeptide): Pdgfra<tm2Sor>/Pdgfra<tm2Sor> PMID:9226440; Pdgfra<tm1Sor>/Pdgfra<tm1Sor> PMID:9226440
- Six1 (sine oculis-related homeobox 1): Six1<tm1Mair>/Six1<tm1Mair> PMID:12834866

Further genes annotated to more specific terms (5):
Nedd4, Kdr, Efnb2, pal, Med23
